# PIK-108

Organism: Homo sapiens
Source: Probes & Drugs

Targets (5):
- PRKDC (protein kinase, DNA-activated, catalytic subunit): biochemical pActivity 6.92
- PIK3CD (phosphatidylinositol-4,5-bisphosphate 3-kinase catalytic subunit delta): biochemical pActivity 6.58; cellular pActivity 6.18
- PIK3CB (phosphatidylinositol-4,5-bisphosphate 3-kinase catalytic subunit beta): biochemical pActivity 7.24; cellular pActivity 8.04
- PIK3CG (phosphatidylinositol-4,5-bisphosphate 3-kinase catalytic subunit gamma): biochemical pActivity 5.39
- PIK3CA (phosphatidylinositol-4,5-bisphosphate 3-kinase catalytic subunit alpha): biochemical pActivity 5.58
